Organism: Danio rerio
Source: Gene Ontology annotations
Aspect: biological process
Evidence codes: IBA biological aspect of ancestor; IEA electronic annotation; ISS sequence or structural similarity

Genes annotated directly (3):
- dennd10 (DENN domain containing 10): involved in, ISS; IBA
- hikeshi (heat shock protein nuclear import factor hikeshi): involved in, ISS
- snx30 (sorting nexin family member 30): involved in, ISS; IBA

Genes annotated directly: involved in, IEA (47):
scamp2l sec61g erc1b rab11fip5a tom1l2b vps37ba uevld ap4e1 gdi1 scamp5b vps37d scamp5a ktn1 ap2a1 arl8a rab11fip1b snx4 ap3d1 gga1 atg7 lin7a sec61a1b arl8ba si:dkey-181m9.8 gga3b
snx9b rab11fip5b tom1 zgc:112334 arl8bb gga3a ap1s3a rrbp1a gnptab tsg101b snx20 lin7b sel1l snx18a duoxa rrbp1b rab11fip1a snx9a tom1l2a ap1b1 vps35 rab11fip2

Genes annotated directly: involved in, IBA (8):
- chmp2ba (charged multivesicular body protein 2Ba)
- chmp2a (charged multivesicular body protein 2A)
- chmp1b (charged multivesicular body protein 1B)
- snx7 (sorting nexin 7)
- chmp2bb (charged multivesicular body protein 2Bb)
- chmp1a (charged multivesicular body protein 1A)
- chmp3 (charged multivesicular body protein 3)
- rufy1 (RUN and FYVE domain containing 1)

Further genes annotated to more specific terms (237):
sorl1, rilpl2, nsfa, rab41, apobb.2, vps36, xpo7, stx5al, ap5m1, sec24d, golph3b, f8a, cse1l, napbb, mib1, ran, cchcr1, copg2, snx10b, nup133, stx12l, snx6, vps33b, pex12, tomm40,
xpo5, vps25, rims1a, grip1, stxbp1a, snx11, arl14, ap1m1, stx17, cog3, tsnare1, wls, vti1a, dnajc27, fam53b, tomm20b, timm21, nup35, mon1bb, snapin, tprb, si:ch211-266g18.9, tmed7, ptprn2, scrib,
kpna5, rph3ab, snupn, arf5, tgfbrap1, hspa8, pex2, kpna6, nup85, lrrc7, ift122, tram1, sec24a, dync1li1, stx1a, vps45, vps8, unc119b, rab1aa, nagpa, nup214, romo1, scarb2b, exoc6b, prickle1b,
xpo1a, mon1ba, pex14, napba, ptprnb, napga, afg2b, cltcb, ift74, stx16, ap1g2, tango2, tmed2, tmed6, stx2a, cltca, si:dkey-9k7.3, vps26a, vip, tmem167a, lonp2, si:ch211-266g18.6, rabl3, prepl, rilpl1,
nup62l, apobb.1, scfd1, ipo8, sec23a, timm17b, tnpo2b, timm22, stx2b, fam91a1, pom121, unc119a1, caly, vipas39, park7, snf8, cltb, ap3b1a, ipo13b, snx8b, si:ch73-193i22.1, dnajc15, sytl2b, vcp, apoc2,
rab18b, ap1m3, ptpn23b, sys1, stx12, pex5lb, sytl1, nutf2, rab3c, vps26bl, dnajc19, wdr11, srpra, stx18, kif3b, porcn, ap2m1a, surf4, rims1b, sec23b, strada, tpra, nup88, sytl2a, neurl1b,
phaf1, timm50, ap3b2, arfrp1, grpel2, si:ch1073-165f9.2, kpnb1, rab34b, kpna3, b9d2, sar1aa, ipo11, dzip1, rims2a, mia2, ipo4, pttg1ipa, mon1a, ift22, kpna1, copb1, ptprna, vps18, hnf1ba, ap2m1b,
snx10a, timm23a, mlphb, sytl3, vps26b, stx7l, erbin, myripb, ipo13a, sgip1a, sec24c, trarg1a, vps41, ptpn23a, cltcl1, trim23, xpo1b, mlpha, snx8a, pttg1ip2, myripa, nup93, rabl2, apoba, sec24b,
arl5a, nup98, ipo5, arl6, eys, blzf1, xpo6, svbp, trappc11, hnf1bb, nup54, srp54, cfap45, mia3, zgc:77650, nup107, exoc6, rims2b, ift70, vmp1, rab3da, sytl5, xpo4, rph3aa, selenos,
vps33a, vamp7, tnpo1, invs, nup188, rab11a, nup153, pam16, stx3a, rab38c, sgip1b, vps39

GO term: protein transport
The directed movement of proteins into, out of or within a cell, or between cells, by means of some agent such as a transporter or pore.
Identifier: GO:0015031
Parent terms: is a transport; is a intracellular protein localization; is a establishment of protein localization
Child terms with annotated genes: intracellular protein transport (208); protein secretion (16); retrograde protein transport, ER to cytosol (3); glycoprotein transport (1); opsin transport (8); lipoprotein transport (10); Golgi to plasma membrane protein transport (9); ubiquitin-dependent endocytosis (2); protein transmembrane transport (21); neurotransmitter receptor transport (7)
